Organism: Caenorhabditis elegans
Source: WormEnrichr library GO Biological Process AutoRIF Predicted zscore
Set type: genes predicted for the term from their co-expression with genes already linked to it

Genes (200):
aat-3, aex-3, afd-1, agr-1, ajm-1, alg-1, apa-2, apl-1, arrd-4, asd-2, atf-2, atgp-1, attf-4, B0198.3, bam-2, bug-1, C02B10.3, C05E11.3, C08G9.2, C11E4.6, C16H3.3, C17H11.6, C29H12.6, C35E7.4, cbp-1,
cdh-3, cdh-9, ceh-20, ceh-6, chd-7, chts-1, clc-6, clc-8, crb-1, ctbp-1, daf-19, daf-3, ddr-1, ddr-2, dep-1, dex-1, dgn-1, din-1, dip-2, dlg-1, dpy-21, dsh-1, dys-1, ebax-1, efn-2,
egl-19, egl-30, egl-44, eri-12, exc-5, exc-7, F10G8.8, F11D5.1, F13E9.11, F14B4.1, F14B8.5, F20C5.6, F25F8.1, F26F12.3, F33G12.6, F38B6.6, F42C5.9, F43B10.1, F46H5.4, F47G4.4, F52G3.1, F53B3.5, F54E4.3, F57A8.1, F57G12.1,
fln-2, fmil-1, frm-3, frm-5.1, frm-7, ftt-2, gid-2, gogo-1, gpb-1, grdn-1, hbl-1, hlb-1, hlh-30, hpk-1, hst-3.2, ifa-3, ikb-1, inx-1, jac-1, jmjd-3.1, jph-1, K09F5.6, kal-1, klc-2, ldb-1,
let-526, lgl-1, lin-17, lin-59, lit-1, lrch-1, lron-11, madd-2, magi-1, magu-2, mec-8, mig-10, mig-15, mig-38, miz-1, myrf-2, nab-1, ncam-1, ncx-3, nep-16, nhr-46, nlr-1, nsy-1, nsy-4, osg-1,
pac-1, pat-9, pha-4, plx-2, pmk-3, pros-1, ptp-1, ptp-3, R03H10.2, rga-2, rgl-1, rhgf-2, rig-1, rig-3, rrc-1, rsf-1, sax-3, scd-1, scpl-3, sdn-1, sem-4, set-19, sfrp-1, shn-1, slo-1,
sma-9, smp-1, snf-1, somi-1, spc-1, sup-12, sup-37, syd-1, syd-2, syd-9, syg-1, syg-2, T13H5.1, T14B1.1, T28D6.4, tag-278, tbx-2, ten-1, tlp-1, toca-1, toe-4, tol-1, tsp-17, ttbk-7, ttx-1,
ttyh-1, twf-2, uig-1, unc-115, unc-3, unc-44, unc-5, unc-53, unc-6, unc-70, unc-73, unc-83, vab-3, W03G11.4, W06H8.6, Y43F8C.3, Y64G10A.7, Y67D8C.9, Y97E10AR.1, zag-1, zfh-2, zfp-1, ZK287.1, zoo-1, ztf-6

Set: regulation of organ growth (GO:0046620)
